# EDIFOLIGIDE SODIUM

Organism: Homo sapiens
Source: DGIdb

Targets (8):
- E2F1 (E2F transcription factor 1): inhibitor; ChEMBL
- E2F2 (E2F transcription factor 2): inhibitor; ChEMBL
- E2F3 (E2F transcription factor 3): inhibitor; ChEMBL
- E2F4 (E2F transcription factor 4): inhibitor; ChEMBL
- E2F5 (E2F transcription factor 5): inhibitor; ChEMBL
- E2F6 (E2F transcription factor 6): inhibitor; ChEMBL
- E2F7 (E2F transcription factor 7): inhibitor; ChEMBL
- E2F8 (E2F transcription factor 8): inhibitor; ChEMBL
